Gene list: Replacement Of Protamines By Nucleosomes In The Male Pronucleus
Species: Homo sapiens
Database: Enrichr library Reactome Pathways 2024
Set type: genes taking part in a curated pathway
Resource: https://reactome.org/download-data

Genes (24):
- H2BC11 (H2B clustered histone 11)
- NPM2 (nucleophosmin/nucleoplasmin 2)
- H2BC4 (H2B clustered histone 4)
- H2BC12 (H2B clustered histone 12)
- H2BC3 (H2B clustered histone 3)
- H2BC9 (H2B clustered histone 9)
- H3-3A (H3.3 histone A)
- H2BC1 (H2B clustered histone 1)
- PRM2 (protamine 2)
- PRM1 (protamine 1)
- HIRA (histone cell cycle regulator)
- H2BC13 (H2B clustered histone 13)
- H2BC17 (H2B clustered histone 17)
- H4C1 (H4 clustered histone 1)
- H2BC26 (H2B clustered histone 26)
- H2BC14 (H2B clustered histone 14)
- H2BC5 (H2B clustered histone 5)
- H2BC12L (H2B clustered histone 12 like)
- H2BC21 (H2B clustered histone 21)
- METTL23 (methyltransferase 23, arginine)
- H2BC15 (H2B clustered histone 15)
- SRPK1 (SRSF protein kinase 1)
- H2AX (H2A.X variant histone)
- H1-8 (H1.8 linker histone)
